# frontonasal dysplasia 3

Organism: Homo sapiens
Source: Rat Genome Database disease ontology annotations
Evidence codes: IAGP association of genotype and phenotype; ISS sequence or structural similarity

A frontonasal dysplasia that has material basis in homozygous mutation in the ALX1 gene on chromosome 12q21.

Genes annotated directly (1):
- ALX1 (ALX homeobox 1): IAGP from ClinVar; IAGP from OMIM; IAGP from ClinVar PMID:20451171; 3 more

Identifier: DOID:0081047
Synonyms: ALX1-RELATED CONDITION; FND3; FRONTONASAL DYSPLASIA - SEVERE MICROPHTHALMIA - SEVERE FACIAL CLEFTING SYNDROME
Parent terms: is a autosomal recessive disease; is a frontonasal dysplasia; is a intellectual disability; is a microphthalmia; is a cleft palate; is a Hypertelorism
